Primary immunodeficiency syndrome due to P14/LAMTOR2 deficiency
Homo sapiens, Orphanet rare diseases and associated genes

Primary immunodeficiency syndrome due to p14 deficiency is characterised by short stature, hypopigmentation, coarse facies and frequent bronchopulmonary Streptococcus pneumoniae infections.

Identifier: ORPHA:90023
Parent terms: is a Syndrome with congenital neutropenia as a major feature

Associated genes (1):
- LAMTOR2 (late endosomal/lysosomal adaptor, MAPK and MTOR activator 2): disease-causing germline mutation(s)
